Organism: Drosophila melanogaster
Source: Gene Ontology annotations
Aspect: biological process
Evidence codes: IBA biological aspect of ancestor

Genes annotated directly (1):
- Rfk: involved in, IBA

GO term: riboflavin metabolic process
The chemical reactions and pathways involving riboflavin (vitamin B2), the precursor for the coenzymes flavin mononucleotide (FMN) and flavin adenine dinucleotide (FAD).
Identifier: GO:0006771
Synonyms: riboflavin metabolism; vitamin B2 metabolic process; vitamin B2 metabolism; vitamin G metabolic process; vitamin G metabolism
Parent terms: is a flavin-containing compound metabolic process
Child terms with annotated genes: riboflavin biosynthetic process (1)
